Organism: Mus musculus
Source: Gene Ontology annotations
Aspect: biological process
Evidence codes: IBA biological aspect of ancestor; IDA direct assay; IEA electronic annotation; IMP mutant phenotype; ISO sequence orthology

Genes annotated directly (6):
- Gpam (glycerol-3-phosphate acyltransferase, mitochondrial): acts upstream of or within, IMP (occurs in T cell; occurs in spleen) PMID:18971390 | involved in, IBA
- Gpat2 (glycerol-3-phosphate acyltransferase 2, mitochondrial): involved in, IBA
- Pemt (phosphatidylethanolamine N-methyltransferase): involved in, ISO
- Pgp (phosphoglycolate phosphatase): involved in, IDA PMID:26755581; ISO; IEA
- Pla2g15 (phospholipase A2, group XV): involved in, IDA PMID:20410020; IEA; ISO
- Pnpla3 (patatin-like phospholipase domain containing 3): involved in, IDA PMID:22560221; ISO

Genes annotated directly: involved in, IEA (5):
Pla2g4a, Fig4, Abhd4, Lpcat2, Gnpat

Further genes annotated to more specific terms (256):
Agpat5, Pla2g1b, Lpcat3, Ocrl, Apoa4, Abhd16a, Pigg, Nr1h2, Pign, Pi4k2a, Pla2g2e, Ube3c, Pip4k2b, Tmem150a, Pyurf, Pigt, Pip5k1c, Lclat1, Inpp5j, Becn1, Dgkh, Plaat1, Itpkb, Agpat1, Pla2g2f,
Pitpnm2, Lpcat4, Pcyt2, Plaat5, Mtmr6, Pla2g3, Plch2, Zranb1, Plcl1, Ip6k1, Ttc7, Pigc, Inpp5e, Pnpla6, Inppl1, Dgkq, Plaat3, Plcl2, Itpka, Gdpd2, Mtmr3, Pla2g10, Prkaa2, Pigz, Pik3cb,
Pigp, Mtm1, Pik3cd, Agpat2, Gpaa1, Pip4p1, Far1, Lcat, Bpnt1, Pitpnm1, Dgki, Ptpmt1, Plcb1, Inpp4b, Prkaa1, Ip6k2, Lpin1, Pigw, Pla2g4f, Inpp5k, Abhd12b, Mtmr4, Pla2g2d, Gpat4, Pip4k2c,
Plcg1, Pla2g4b, Cln3, Ddhd1, Arv1, Pigm, Gdpd1, Etnk1, Liph, Pcyt1b, Pten, Mboat7, Abhd16b, Pigx, Ptdss1, Abhd3, Dgkg, Gdpd3, Plch1, Pcyt1a, Ipmk, Cds2, Atm, Chkb, Tamm41,
Pld1, Chpt1, Hycc1, Pla2g5, Tafazzin, Pla2g6, Fabp5, Abhd12, Mtmr7, Dgkd, Abhd6, Cds1, Pik3c3, Selenoi, Pik3r1, Mtmr1, Napepld, Inpp1, Dbi, Smpd4, Dgkb, Pnpla7, Gpcpd1, Mboat1, Plce1,
Dgka, Etnppl, Pigs, Pisd, Dpm2, Sacm1l, Pigu, Hadha, Plscr1, Alox15, Cept1, Smg1, Pla2g4c, Mtmr2, Pip4k2a, Stard7, Lipi, Ptprq, Inpp5a, Ttc7b, Pi4kb, Agpat4, Serinc5, Gpat3, Chka,
Synj1, Slc30a5, Nr1h3, Apoa1, Lpgat1, Pi4ka, Acp6, Impa1, Cwh43, Pla2g2c, Pgap4, Pigo, Kat5, Spata18, Plcb2, Pnpla8, Crls1, Sh3yl1, Pip5k1b, Pigb, Mppe1, Mtmr9, Pigf, Pip5k1a, Inpp5d,
Pik3c2a, Pnliprp2, Pla2g4d, Gusb, Mecp2, Pgs1, Pitpnc1, Oc90, Enpp2, Pigq, Lipc, Ajuba, Tnfaip8l3, Lpcat1, Etnk2, Inpp5b, Apoa2, Mboat2, Pik3r5, Piga, Prdx6b, Pigl, Plcb3, Cdipt, Lrat,
Plcd1, Atg14, Abhd5, Fgf7, Prdx6, Galr2, Pld2, Pla2g4e, Pik3cg, Abhd8, Serac1, Itpkc, Pi4k2b, Serinc1, Ptdss2, Pik3c2g, Pigk, Dpm1, Pgap1, Dgkz, Pik3c2b, Inpp5f, Uvrag, Dgkk, Agap2,
Agpat3, Pip4p2, Pik3ca, Hycc2, Pgap2, Bpnt2, Plcd4, Dhrs7b, Pikfyve, Naaa, Serinc2, Efr3b, Pgap3, Impa2, Pon1, Plb1, Plcg2, Ip6k3, Pip5kl1, Sh3glb1, Pigh, Pik3r4, Abca3, Pla2g7, Vac14,
Pigyl, Inpp4a, Pigv, Synj2, Hdhd5, Dgke

GO term: glycerophospholipid metabolic process
The chemical reactions and pathways involving glycerophospholipids, any derivative of glycerophosphate that contains at least one O-acyl, O-alkyl, or O-alkenyl group attached to the glycerol residue.
Identifier: GO:0006650
Synonyms: glycerophospholipid metabolism; phosphoglyceride metabolic process; phosphoglyceride metabolism
Parent terms: is a phospholipid metabolic process; is a glycerolipid metabolic process
Child terms with annotated genes: GPI anchor metabolic process (34); phosphatidylserine metabolic process (19); phosphatidylethanolamine metabolic process (30); CDP-diacylglycerol metabolic process (14); platelet activating factor metabolic process (8); phosphatidylcholine metabolic process (58); phosphatidylglycerol metabolic process (26); phosphatidic acid metabolic process (28); glycerophospholipid biosynthetic process (162); glycerophospholipid catabolic process (33); phosphatidylinositol metabolic process (71); 1-phosphatidyl-1D-myo-inositol 4,5-bisphosphate metabolic process (8); 1-phosphatidyl-1D-myo-inositol 3,5-bisphosphate metabolic process (3); phosphatidylinositol 5-phosphate metabolic process (2); lysobisphosphatidic acid metabolic process (2)
